Organism: Danio rerio
Source: ZFIN single-gene phenotypes, by affected structure or process
Aspect: zebrafish anatomy

Genes whose perturbation gives this phenotype (12):
- ntn1a (netrin 1a): (morphology) s843Tg; ulb1Tg + MO2-ntn1a ZDB-PUB-141030-1; (morphology) s843Tg + MO2-ntn1a ZDB-PUB-141030-1
- bmp10 (bone morphogenetic protein 10): (hemorrhagic) bmp10<pt527/pt527> ZDB-PUB-191213-6
- unc45a (unc-45 myosin chaperone A): (morphology) la116Tg; sd2Tg + MO2-unc45a ZDB-PUB-080512-6; (morphology) unc45a<tr12/tr12>; la116Tg; sd2Tg ZDB-PUB-080512-6; (morphology) unc45a<tr12/tr12>; la116Tg ZDB-PUB-080512-6; 1 more
- nkx2-5 (NK2 homeobox 5): (angioblast cell differentiation decreased process quality) WT + MO3-nkx2.5 ZDB-PUB-140115-1; (blood vessel endothelial cell differentiation decreased occurrence) WT + MO3-nkx2.5 ZDB-PUB-140115-1; (malformed) la116Tg; sd2Tg + MO3-nkx2.5 ZDB-PUB-140115-1; 3 more
- dzip1 (DAZ interacting zinc finger protein 1): (hemorrhagic) dzip1<fo10a/fo10a> ZDB-PUB-100223-30
- ltbp3 (latent transforming growth factor beta binding protein 3): (malformed) s843Tg + MO2-ltbp3 ZDB-PUB-110609-24; (hypoplastic) s843Tg + MO2-ltbp3 ZDB-PUB-110609-24
- mib1 (MIB E3 ubiquitin protein ligase 1): (separated from thyroid primordium) mib1<ta52b/ta52b> ZDB-PUB-121005-12
- arhgef7b (Rho guanine nucleotide exchange factor 7b): (has fewer parts of type vascular associated smooth muscle cell) ca7Tg; ci5Tg + MO1-arhgef7b ZDB-PUB-120727-28
- eif2b3 (eukaryotic translation initiation factor 2B subunit gamma): (increased diameter) eif2b3<ck156a/ck156a>; s843Tg ZDB-PUB-210202-2
- lgr: (decreased thickness) lgr<s258/s258> (TL) ZDB-PUB-070614-17
- wwtr1 (WW domain containing transcription regulator 1): (morphology) WT + MO1-wwtr1 ZDB-PUB-151021-16
- tcf21 (transcription factor 21): (absent) tcf21<sk1/sk1>; fb7Tg; pd37Tg ZDB-PUB-151228-1; (absent) tcf21<sk1/sk1>; la116Tg; pd37Tg ZDB-PUB-151228-1

Further genes annotated to more specific terms (28):
itga4 phf21ab birc5a vegfaa mat2aa mafba tbx1 foxe3 wnt3a ntn4 tmem87b tnnt2a klf2a sars1 birc5b foxc1a acvrl1 rfc2 cald1b rfc5 nup88 tars1 kmt2d ccm2 chd7
crip2 stat4 eng

Phenotype: pharyngeal vasculature
Is an interconnected tubular multi-tissue structure that contains fluid that is actively transported around the pharyngeal region.
Identifier: ZFA:0005003
Synonyms: branchial vasculature
Parent terms: is a vasculature; part of cranial vasculature; part of pharyngeal arch
Child terms with annotated genes: efferent branchial artery (1); filamental artery (1); afferent branchial artery (1); aortic arch (31); lymphatic branchial arch 1 (1)
